positive regulation of T-helper 1 cell cytokine production
Gallus gallus, Gene Ontology annotations

Any process that activates or increases the frequency, rate or extent of T-helper 1 cell cytokine production.

Identifier: GO:2000556
Synonyms: positive regulation of Th1 cell cytokine production
Parent terms: is a positive regulation of T cell cytokine production; is a positive regulation of T-helper 1 type immune response; is a regulation of T-helper 1 cell cytokine production
Regulates: positively regulates T-helper 1 cell cytokine production
Aspect: biological process
Evidence codes: IEA electronic annotation

Genes annotated directly: involved in, IEA (4):
- TBX21 (T-box transcription factor 21)
- IL18R1 (interleukin 18 receptor 1)
- IL1RL2 (interleukin 1 receptor like 2)
- ARID5A (AT rich interactive domain 5A (MRF1-like))
